Organism: Homo sapiens
Source: Human Phenotype Ontology gene annotations

Genes with this phenotype in their diseases (5):
- CASP10 (caspase 10): Autoimmune lymphoproliferative syndrome (ORPHA:3261, occasional)
- FAS (Fas cell surface death receptor): Autoimmune lymphoproliferative syndrome (ORPHA:3261, occasional)
- FASLG (Fas ligand): Autoimmune lymphoproliferative syndrome (ORPHA:3261, occasional)
- PSMB9 (proteasome 20S subunit beta 9): proteasome-associated autoinflammatory syndrome 6 (OMIM:620796, 2/2)
- RC3H1 (ring finger and CCCH-type domains 1): hemophagocytic lymphohistiocytosis, familial, 6 (OMIM:618998, 1/1)

Phenotype: Increased circulating interleukin 18 concentration
An increased concentration of interleukin-18 in the blood circulation.
Identifier: HP:0034447
Synonyms: IL-18 high in blood
Parent terms: is a Abnormal circulating interleukin concentration
